Compound: Voriconazole
Species: Homo sapiens
Database: DSigDB
Evidence: approved drug, ChEMBL activity

Targets (2):
- CYP2B6 (cytochrome P450 family 2 subfamily B member 6)
- RELA (RELA proto-oncogene, NF-kB subunit)
